Organism: Homo sapiens
Source: Harmonizome dataset GO Biological Process Annotations 2025
Set type: biological process
Association: gene-biological process associations from curated gene annotations
Measurement: association by literature curation

Genes (15):
HSD17B10, NLRP2B, POP5, POP7, PRORP, PYDC1, RPP14, RPP21, RPP25, RPP25L, RPP30, RPP38, RPP40, SSB, TRMT10C

Gene set: tRNA 5'-end processing
Link: http://amigo.geneontology.org/amigo/term/GO:0099116
